Cercopithecine betaherpesvirus 5 helicase-primase helicase subunit (gene: UL105)
Homo sapiens, Enrichr library Virus-Host PPI P-HIPSTer 2020

Set type: human proteins that interact, or are predicted to interact, with a virus or viral protein
Resource: http://phipster.org/

Genes (77):
TP53 TPM4 VCAM1 ABCC9 ABCB8 TRIM28 ABCB10 YWHAB ABCB5 H2AC7 GRB2 ABCC5 STAT3 MCF2L AP2A1 BRCA1 CFTR ABCC6 UBC ABCB6 ABCD1 ABCC3 YWHAG ABCB11 ABCB1
PFAS DNAH17 CUL3 ABCB4 ABCC1 STAT1 YWHAE ABCC10 VARS1 DYNC1H1 NPM1 UBE2D1 ABCE1 EPS15 VCP H2AC4 ABCC4 H2AC11 UBE2D2 YWHAH ABCC8 ABCC12 OPA1 UBD CD8A
YWHAZ ITGA4 UBE2J1 H2AC20 ABCF2 SUMO2 ATM YWHAQ CTNNA1 TAP1 UBE2D3 ABCG8 SRC H2AC18 ABCB7 SFN PLCB2 ABCC2 ABCD2 ESR1 TAP2 ELAVL1 LILRB1 TARS1 H2AX
BAG3 ABCC11
